Set: DNA replication (GO:0006260)
Species: Caenorhabditis elegans
Database: WormEnrichr library Coexpression Predicted GO Biological Process 2018
Set type: genes predicted for the term from their co-expression with genes already linked to it

Genes (62):
- F56F11.4 (AAA+ ATPase domain-containing protein)
- lex-1 (Tat-binding homolog 7)
- ung-1 (Uracil-DNA glycosylase)
- wdr-5.1 (WD repeat-containing protein wdr-5.1)
- mcm-10 (Protein MCM10 homolog)
- kle-2 (Condensin-2 complex subunit kle-2)
- swsn-2.2 (SWI/SNF chromatin-remodeling accessory subunit 2)
- act-2 (Actin-2)
- pcn-1 (Proliferating cell nuclear antigen)
- hcp-6 (Condensin-2 complex subunit hcp-6)
- mrg-1 (Mortality factor related protein 1)
- ctf-4 (WDHD1/CFT4 second beta-propeller domain-containing protein)
- cdl-1 (Histone RNA hairpin-binding protein)
- cyk-4 (Rac GTPase-activating protein 1)
- T19H12.2 (Acidic leucine-rich nuclear phosphoprotein 32-related protein 2)
- isw-1 (Chromatin-remodeling complex ATPase chain isw-1)
- lin-35 (Retinoblastoma-like protein homolog lin-35)
- rad-51 (DNA repair protein RAD51 homolog)
- pig-1 (Maternal embryonic leucine zipper kinase)
- dscc-1 (Sister chromatid cohesion protein DCC1)
- icp-1 (Inner centromere protein ARK-binding domain-containing protein)
- crn-1 (Flap endonuclease 1)
- orc-5 (Origin recognition complex subunit 5 C-terminal domain-containing protein)
- capg-2 (CAP-G condensin subunit)
- rnr-1 (Ribonucleoside-diphosphate reductase large subunit)
- rfc-3 (Replication factor C subunit 3)
- dsh-2 (DiSHevelled related)
- scc-1 (Sister chromatid cohesion protein 1)
- fzy-1 (WD repeat-containing protein fzy-1)
- ran-1 (GTP-binding nuclear protein ran-1)
- npp-19 (Nucleoporin NUP35)
- lin-53 (putative histone-binding protein lin-53)
- spt-16 (FACT complex subunit spt-16)
- lin-54 (CRC domain-containing protein;Protein lin-54)
- rnh-2 (Ribonuclease H2 subunit A)
- skp-1 (mammalian SKIP (Ski interacting protein) homolog)
- cyb-1 (G2/mitotic-specific cyclin-B1)
- mcm-7 (DNA replication licensing factor MCM7)
- bub-3 (Mitotic checkpoint protein bub-3)
- mcm-4 (DNA replication licensing factor mcm-4)
- nasp-2 (Tetratricopeptide SHNi-TPR domain-containing protein)
- mis-12 (uncharacterized protein)
- tim-1 (Protein timeless homolog)
- pold-2 (putative DNA polymerase delta small subunit)
- him-10 (Kinetochore protein Nuf2 homolog)
- rpa-2 (Replication protein A C-terminal domain-containing protein)
- ani-1 (Anillin-like protein 1)
- efl-1 (E2F/DP family winged-helix DNA-binding domain-containing protein)
- ergo-1 (Piwi domain-containing protein;Piwi-like protein ergo-1)
- tba-1 (Tubulin alpha chain)
- flh-1 (FLYWCH transcription factor 1)
- zen-4 (Kinesin-like protein)
- cdk-1 (Cyclin-dependent kinase 1)
- ari-1.4 (Ariadne domain-containing protein;RBR-type E3 ubiquitin transferase)
- plk-1 (Serine/threonine-protein kinase plk-1)
- hel-1 (Spliceosome RNA helicase DDX39B homolog)
- lin-65 (ML domain-containing protein;RING-type domain-containing protein;uncharacterized protein)
- hsr-9 (Protein hsr-9)
- ndc-80 (Kinetochore protein ndc-80)
- sut-6 (FHA domain-containing protein)
- pmlr-1 (FHA domain-containing protein)
- pri-1 (DNA primase small subunit)
